GO term: siderophore-iron transmembrane transporter activity
Species: Saccharomyces cerevisiae S288C
Database: Gene Ontology annotations
Description: Enables the transfer of a solute or solutes from one side of a membrane to the other according to the reaction: siderophore-iron(out) + H+(out) = siderophore-iron(in) + H+(in).
Identifier: GO:0015343
Synonyms: iron-siderophore transporter activity
Parent terms: is a iron chelate transmembrane transporter activity
Child terms with annotated genes: siderophore uptake transmembrane transporter activity (1); ferric-enterobactin transmembrane transporter activity (1)
Aspect: molecular function
Evidence codes: IBA biological aspect of ancestor; IDA direct assay; IMP mutant phenotype

Genes annotated directly (2):
- ARN2 (siderophore transporter): enables, IMP PMID:10748025; IDA PMID:10816729; IMP PMID:10816729; IBA
- ARN1 (siderophore transporter): enables, IMP PMID:10802175; IBA

Genes annotated directly: enables, IBA (4):
- ENB1 (Enb1p)
- GEX1 (glutathione exchanger)
- GEX2 (glutathione exchanger)
- SIT1 (siderophore transporter)
